Eubalaena glacialis: curated Gene Ontology annotations
Source: UniProt-GOA
Evidence codes: ISS sequence or structural similarity

absorption of visible light (biological process, GO:0016038)
- Rh1 (Rhodopsin): involved in, ISS

mitochondrial inner membrane (cellular component, GO:0005743)
- MT-CYB (Cytochrome b): located in, ISS
- MT-ND4L (NADH-ubiquinone oxidoreductase chain 4L): located in, ISS

respiratory chain complex I (cellular component, GO:0045271)
- MT-ND4L: part of, ISS

NADH dehydrogenase (ubiquinone) activity (molecular function, GO:0008137)
- MT-ND4L: enables, ISS
